microRNA: rno-miR-667-5p
Species: Rattus norvegicus
Database: miRDB v6.0
Method: targets predicted by MirTarget, scored from 50 to 100; a score above 80 is most likely real

Predicted targets, score 80 to 90 (29):
Anxa5, C16h10orf53, C1h16orf82, C4h3orf22, Cars1, Comtd1, Dbndd2, Dnmt3a, Eif3j, Entr1, Fabp3, Fam168a, Igf2bp2, Leng8, Lpin2, Luzp1, Masp1, Mllt11, Pbld1, Prdm2, Relt, Slc7a8, Spcs1, Stom, Stt3b,
Sypl2, Ube3d, Yeats2, Zfp746

Predicted targets, score 90 to 100 (5):
Btbd35f9 Gins3 Slc35d2 Nppa Ralbp1

Transcript models since retired from RefSeq, score 80 or more (1):
NM_001177905
